Organism: Homo sapiens
Source: Human Reference Atlas ASCT+B tables
Organ: allen brain
References: Siletti, Kimberly et al. 2022. "Transcriptomic diversity of cell types across the adult human brain." bioRxiv. https://doi.org/10.1101/2022.10.12.511898; https://doi.org/10.1101/2022.10.12.511898

Gene markers (2):
CARMN, SLC19A1

Cell type: Per_22, allen brain
Located in: brain
